# KEGG_MEDICUS_REFERENCE_LOCALIZATION_OF_ENVOPLAKIN_AND_PERIPLAKIN_TO_THE_PLASMA_MEMBRANE_PM

Organism: Homo sapiens
Source: MSigDB 2026.2.Hs, KEGG MEDICUS pathways

Pathway Definition from KEGG: (EVPL+PPL) -- KAZN == Desmosome -> (EVPL+PPL)PM. Localization of envoplakin and periplakin to the plasma membrane (PM). Pathway ID: N01922. Pathway type: Reference. Pathway class: nt06545 Cornified envelope formation.

Members (12):
- PKP1 (plakophilin 1)
- KAZN (kazrin, periplakin interacting protein)
- DSG4 (desmoglein 4)
- PPL (periplakin)
- DSP (desmoplakin)
- DSG1 (desmoglein 1)
- JUP (junction plakoglobin)
- PKP2 (plakophilin 2)
- DSG2 (desmoglein 2)
- DSG3 (desmoglein 3)
- EVPL (envoplakin)
- DSC1 (desmocollin 1)

Exact source: N01922
